Venous Hypertension
Homo sapiens, Harmonizome dataset DisGeNET Gene-Disease Associations

Link: https://www.disgenet.org/browser/0/1/0/C0340766
Set type: disease
Association: gene-disease associations curated from genetic association studies
Measurement: genetic association by data aggregation from genome-wide association and other genetic association studies

Genes (9):
CSF2, GABPA, LAMC2, MMP3, NFE2L2, SERPINB2, SERPINE1, TP53, VEGFA
